Organism: Homo sapiens
Source: MSigDB 2026.2.Hs, GO biological process

Members (111):
- ADCY10 (adenylate cyclase 10)
- ALDOA (aldolase, fructose-bisphosphate A)
- ANTKMT (adenine nucleotide translocase lysine methyltransferase)
- ATP5F1A (ATP synthase F1 subunit alpha)
- ATP5F1B (ATP synthase F1 subunit beta)
- ATP5F1C (ATP synthase F1 subunit gamma)
- ATP5F1D (ATP synthase F1 subunit delta)
- ATP5F1E (ATP synthase F1 subunit epsilon)
- ATP5F1EP2 (ATP synthase F1 subunit epsilon pseudogene 2)
- ATP5IF1 (ATP synthase inhibitory factor subunit 1)
- ATP5MC1 (ATP synthase membrane subunit c locus 1)
- ATP5MC2 (ATP synthase membrane subunit c locus 2)
- ATP5MC3 (ATP synthase membrane subunit c locus 3)
- ATP5ME (ATP synthase membrane subunit e)
- ATP5MF (ATP synthase membrane subunit f)
- ATP5MG (ATP synthase membrane subunit g)
- ATP5MGL (ATP synthase membrane subunit g like)
- ATP5MJ (ATP synthase membrane subunit j)
- ATP5MK (ATP synthase membrane subunit k)
- ATP5PB (ATP synthase peripheral stalk-membrane subunit b)
- ATP5PD (ATP synthase peripheral stalk subunit d)
- ATP5PF (ATP synthase peripheral stalk subunit F6)
- ATP5PO (ATP synthase peripheral stalk subunit OSCP)
- ATP6V0C (ATPase H+ transporting V0 subunit c)
- ATPSCKMT (ATP synthase c subunit lysine N-methyltransferase)
- COX11 (cytochrome c oxidase copper chaperone COX11)
- DNAJC30 (DnaJ heat shock protein family (Hsp40) member C30)
- ENO1 (enolase 1)
- HNF1A (HNF1 homeobox A)
- IL4 (interleukin 4)
- IMPDH1 (inosine monophosphate dehydrogenase 1)
- IMPDH2 (inosine monophosphate dehydrogenase 2)
- LDHC (lactate dehydrogenase C)
- MAP2K1 (mitogen-activated protein kinase kinase 1)
- MIMS2 (mitochondrial inner membrane structural 2)
- MIR675 (microRNA 675)
- MT-ATP6 (mitochondrially encoded ATP synthase 6)
- MT-ATP8 (mitochondrially encoded ATP synthase 8)
- MT-ND1 (mitochondrially encoded NADH dehydrogenase 1)
- MT-ND2 (mitochondrially encoded NADH dehydrogenase 2)
- MT-ND3 (mitochondrially encoded NADH dehydrogenase 3)
- MT-ND4 (mitochondrially encoded NADH dehydrogenase 4)
- MT-ND4L (mitochondrially encoded NADH 4L dehydrogenase)
- MT-ND5 (mitochondrially encoded NADH dehydrogenase 5)
- MT-ND6 (mitochondrially encoded NADH dehydrogenase 6)
- NDUFA1 (NADH:ubiquinone oxidoreductase subunit A1)
- NDUFA10 (NADH:ubiquinone oxidoreductase subunit A10)
- NDUFA11 (NADH:ubiquinone oxidoreductase subunit A11)
- NDUFA12 (NADH:ubiquinone oxidoreductase subunit A12)
- NDUFA13 (NADH:ubiquinone oxidoreductase subunit A13)
- NDUFA2 (NADH:ubiquinone oxidoreductase subunit A2)
- NDUFA3 (NADH:ubiquinone oxidoreductase subunit A3)
- NDUFA5 (NADH:ubiquinone oxidoreductase subunit A5)
- NDUFA6 (NADH:ubiquinone oxidoreductase subunit A6)
- NDUFA7 (NADH:ubiquinone oxidoreductase subunit A7)
- NDUFA8 (NADH:ubiquinone oxidoreductase subunit A8)
- NDUFA9 (NADH:ubiquinone oxidoreductase subunit A9)
- NDUFAB1 (NADH:ubiquinone oxidoreductase subunit AB1)
- NDUFB1 (NADH:ubiquinone oxidoreductase subunit B1)
- NDUFB10 (NADH:ubiquinone oxidoreductase subunit B10)
- NDUFB11 (NADH:ubiquinone oxidoreductase subunit B11)
- NDUFB2 (NADH:ubiquinone oxidoreductase subunit B2)
- NDUFB3 (NADH:ubiquinone oxidoreductase subunit B3)
- NDUFB4 (NADH:ubiquinone oxidoreductase subunit B4)
- NDUFB5 (NADH:ubiquinone oxidoreductase subunit B5)
- NDUFB6 (NADH:ubiquinone oxidoreductase subunit B6)
- NDUFB7 (NADH:ubiquinone oxidoreductase subunit B7)
- NDUFB8 (NADH:ubiquinone oxidoreductase subunit B8)
- NDUFB9 (NADH:ubiquinone oxidoreductase subunit B9)
- NDUFC1 (NADH:ubiquinone oxidoreductase subunit C1)
- NDUFC2 (NADH:ubiquinone oxidoreductase subunit C2)
- NDUFS1 (NADH:ubiquinone oxidoreductase core subunit S1)
- NDUFS2 (NADH:ubiquinone oxidoreductase core subunit S2)
- NDUFS3 (NADH:ubiquinone oxidoreductase core subunit S3)
- NDUFS4 (NADH:ubiquinone oxidoreductase subunit S4)
- NDUFS5 (NADH:ubiquinone oxidoreductase subunit S5)
- NDUFS6 (NADH:ubiquinone oxidoreductase subunit S6)
- NDUFS7 (NADH:ubiquinone oxidoreductase core subunit S7)
- NDUFS8 (NADH:ubiquinone oxidoreductase core subunit S8)
- NDUFV1 (NADH:ubiquinone oxidoreductase core subunit V1)
- NDUFV2 (NADH:ubiquinone oxidoreductase core subunit V2)
- NDUFV3 (NADH:ubiquinone oxidoreductase subunit V3)
- NME1 (NME/NM23 nucleoside diphosphate kinase 1)
- NME2 (NME/NM23 nucleoside diphosphate kinase 2)
- NME3 (NME/NM23 nucleoside diphosphate kinase 3)
- NME4 (NME/NM23 nucleoside diphosphate kinase 4)
- NME5 (NME/NM23 family member 5)
- NME6 (NME/NM23 nucleoside diphosphate kinase 6)
- NME7 (NME/NM23 family member 7)
- NME9 (NME/NM23 family member 9)
- NUDT2 (nudix hydrolase 2)
- PARP1 (poly(ADP-ribose) polymerase 1)
- PID1 (phosphotyrosine interaction domain containing 1)
- PINK1 (PTEN induced kinase 1)
- PPARA (peroxisome proliferator activated receptor alpha)
- PRKAG2 (protein kinase AMP-activated non-catalytic subunit gamma 2)
- PRKN (parkin RBR E3 ubiquitin protein ligase)
- SDHA (succinate dehydrogenase complex flavoprotein subunit A)
- SDHB (succinate dehydrogenase complex iron sulfur subunit B)
- SDHC (succinate dehydrogenase complex subunit C)
- SDHD (succinate dehydrogenase complex subunit D)
- SLC25A13 (solute carrier family 25 member 13)
- SPHK2 (sphingosine kinase 2)
- STAT3 (signal transducer and activator of transcription 3)
- STOML2 (stomatin like 2)
- TAFAZZIN (tafazzin, phospholipid-lysophospholipid transacylase)
- TGFB1 (transforming growth factor beta 1)
- TMSB4X (thymosin beta 4 X-linked)
- TREM2 (triggering receptor expressed on myeloid cells 2)
- VCP (valosin containing protein)
- VPS9D1 (VPS9 domain containing 1)

Gene set: GOBP_PURINE_NUCLEOSIDE_TRIPHOSPHATE_BIOSYNTHETIC_PROCESS
purine nucleoside triphosphate biosynthetic process
Exact source: GO:0009145
